# Autosomal recessive spastic paraplegia type 64 ORPHA:401810

Organism: Homo sapiens
Source: Enrichr library Orphanet Augmented 2021
Set type: genes associated with a disease
Resource: http://www.orphadata.org/

Genes (101):
- AIF1 (allograft inflammatory factor 1)
- AOAH (acyloxyacyl hydrolase)
- ARHGAP15 (Rho GTPase activating protein 15)
- ARHGAP9 (Rho GTPase activating protein 9)
- BIN2 (bridging integrator 2)
- BTK (Bruton tyrosine kinase)
- CD180 (CD180 molecule)
- CD300A (CD300a molecule)
- CD37 (CD37 molecule)
- CD48 (CD48 molecule)
- CD53 (CD53 molecule)
- CD84 (CD84 molecule)
- CD86 (CD86 molecule)
- CD93 (CD93 molecule)
- CIITA (class II major histocompatibility complex transactivator)
- CLEC17A (C-type lectin domain containing 17A)
- CLEC7A (C-type lectin domain containing 7A)
- CR1 (complement C3b/C4b receptor 1 (Knops blood group))
- CSF2RB (colony stimulating factor 2 receptor subunit beta)
- CYBB (cytochrome b-245 beta chain)
- CYTH4 (cytohesin 4)
- CYTIP (cytohesin 1 interacting protein)
- DOCK8 (dedicator of cytokinesis 8)
- ENTPD1 (ectonucleoside triphosphate diphosphohydrolase 1)
- EVI2B (ecotropic viral integration site 2B)
- FCER1G (Fc epsilon receptor Ig)
- FCGR2A (Fc gamma receptor IIa)
- FCGR2B (Fc gamma receptor IIb)
- FCGR2C (Fc gamma receptor IIc (gene/pseudogene))
- FCGR3A (Fc gamma receptor IIIa)
- FGD2 (FYVE, RhoGEF and PH domain containing 2)
- FGL2 (fibrinogen like 2)
- FGR (FGR proto-oncogene, Src family tyrosine kinase)
- GAPT (GRB2 binding adaptor protein, transmembrane)
- GIMAP1 (GTPase, IMAP family member 1)
- GIMAP4 (GTPase, IMAP family member 4)
- GIMAP5 (GTPase, IMAP family member 5)
- GIMAP6 (GTPase, IMAP family member 6)
- GIMAP8 (GTPase, IMAP family member 8)
- GMFG (glia maturation factor gamma)
- GPR183 (G protein-coupled receptor 183)
- GPR65 (G protein-coupled receptor 65)
- HAVCR2 (hepatitis A virus cellular receptor 2)
- HCK (HCK proto-oncogene, Src family tyrosine kinase)
- HVCN1 (hydrogen voltage gated channel 1)
- IGSF6 (immunoglobulin superfamily member 6)
- IKZF1 (IKAROS family zinc finger 1)
- IL10RA (interleukin 10 receptor subunit alpha)
- IL16 (interleukin 16)
- ITGAL (integrin subunit alpha L)
- ITGAX (integrin subunit alpha X)
- JAML (junction adhesion molecule like)
- LAIR1 (leukocyte associated immunoglobulin like receptor 1)
- LAPTM5 (lysosomal protein transmembrane 5)
- LAT2 (linker for activation of T cells family member 2)
- LCP2 (lymphocyte cytosolic protein 2)
- LILRB1 (leukocyte immunoglobulin like receptor B1)
- LILRB2 (leukocyte immunoglobulin like receptor B2)
- LILRB4 (leukocyte immunoglobulin like receptor B4)
- LRRC25 (leucine rich repeat containing 25)
- LST1 (leukocyte specific transcript 1)
- LY86 (lymphocyte antigen 86)
- MNDA (myeloid cell nuclear differentiation antigen)
- MPEG1 (macrophage expressed 1)
- MS4A14 (membrane spanning 4-domains A14)
- MS4A6A (membrane spanning 4-domains A6A)
- MS4A7 (membrane spanning 4-domains A7)
- MYO1F (myosin IF)
- NAIP (NLR family apoptosis inhibitory protein)
- NCF1 (neutrophil cytosolic factor 1)
- NCF1B (neutrophil cytosolic factor 1B (pseudogene))
- NCF1C (neutrophil cytosolic factor 1C (pseudogene))
- NCF4 (neutrophil cytosolic factor 4)
- NCKAP1L (NCK associated protein 1 like)
- NFAM1 (NFAT activating protein with ITAM motif 1)
- P2RY13 (purinergic receptor P2Y13)
- PARVG (parvin gamma)
- PECAM1 (platelet and endothelial cell adhesion molecule 1)
- PIK3R5 (phosphoinositide-3-kinase regulatory subunit 5)
- PIK3R6 (phosphoinositide-3-kinase regulatory subunit 6)
- PLEK (pleckstrin)
- PLXNC1 (plexin C1)
- PTPRC (protein tyrosine phosphatase receptor type C)
- RCSD1 (RCSD domain containing 1)
- RNASE6 (ribonuclease A family member 6)
- SAMSN1 (SAM domain, SH3 domain and nuclear localization signals 1)
- SASH3 (SAM and SH3 domain containing 3)
- SCIMP (SLP adaptor and CSK interacting membrane protein)
- SIGLEC10 (sialic acid binding Ig like lectin 10)
- SIGLEC14 (sialic acid binding Ig like lectin 14)
- SNX20 (sorting nexin 20)
- SPI1 (Spi-1 proto-oncogene)
- TAGAP (T cell activation RhoGTPase activating protein)
- TASL (TLR adaptor interacting with endolysosomal SLC15A4)
- TLR10 (toll like receptor 10)
- TLR7 (toll like receptor 7)
- TMEM273 (transmembrane protein 273)
- TNFRSF1B (TNF receptor superfamily member 1B)
- TRAF3IP3 (TRAF3 interacting protein 3)
- TYROBP (transmembrane immune signaling adaptor TYROBP)
- WDFY4 (WDFY family member 4)
